posterior compartment specification
Drosophila melanogaster, Gene Ontology annotations

The process involved in the specification of cell identity in the posterior compartments of the segmented embryo.

Identifier: GO:0007388
Parent terms: is a compartment pattern specification
Aspect: biological process
Evidence codes: TAS traceable author statement

Genes annotated directly (1):
- en (engrailed): involved in, TAS PMID:11253649
